Organism: Mus musculus
Source: Mouse Genome Informatics, Mammalian Phenotype annotations of single-gene genotypes

Genes whose perturbation gives this phenotype (2):
- Kash5 (KASH domain containing 5): Kash5<tm1b(KOMP)Wtsi>/Kash5<tm1b(KOMP)Wtsi> PMID:24062341
- Sun1 (Sad1 and UNC84 domain containing 1): Sun1<tm1Mhan>/Sun1<tm1Mhan> PMID:24413433; Sun1<em1Leim>/Sun1<em1Leim> PMID:30718482

Phenotype: abnormal meiotic attachment of telomere to nuclear envelope
any anomaly in the meiotic cell cycle process in which physical connections are formed between telomeric heterochromatin and the nuclear envelope, facilitating bouquet formation
Identifier: MP:0030024
Synonyms: abnormal attachment of telomeric heterochromatin to nuclear envelope
Parent terms: is a abnormal meiotic telomere clustering
